# ABplpa(WBbt:0005950)

Organism: Caenorhabditis elegans
Source: WormEnrichr library Anatomic Associations WormBase 2018
Set type: genes associated with an anatomical structure

Genes (18):
ten-1, sdz-4, pes-1, sun-1, mes-3, sdz-36, nhr-2, ceh-43, plp-1, egl-18, scc-1, unc-40, ref-1, inx-3, mrg-1, sdz-33, elt-6, cnd-1
